Organism: Arabidopsis thaliana
Source: Gene Ontology annotations
Aspect: biological process
Evidence codes: IDA direct assay; IMP mutant phenotype

Genes annotated directly (3):
- CCD1 (carotenoid cleavage dioxygenase 1): acts upstream of or within, IMP PMID:16507088
- CCD7 (carotenoid cleavage dioxygenase 7): acts upstream of or within, IDA PMID:15268852
- CCD8 (carotenoid cleavage dioxygenase 8): acts upstream of or within, IDA PMID:16507088

GO term: xanthophyll catabolic process
The chemical reactions and pathways resulting in the breakdown of xanthophylls, oxygen-containing carotenoids.
Identifier: GO:0016124
Synonyms: xanthophyll breakdown; xanthophyll catabolism; xanthophyll degradation
Parent terms: is a carotenoid catabolic process; is a xanthophyll metabolic process
